Gene set: Human alphaherpesvirus 3 envelope glycoprotein B (gene: ORF31)
Species: Homo sapiens
Database: Enrichr library Virus-Host PPI P-HIPSTer 2020
Set type: human proteins that interact, or are predicted to interact, with a virus or viral protein
Resource: http://phipster.org/

Genes (13):
- BRCA1 (BRCA1 DNA repair associated)
- CTNNB1 (catenin beta 1)
- GRB2 (growth factor receptor bound protein 2)
- SFN (stratifin)
- SRC (SRC proto-oncogene, non-receptor tyrosine kinase)
- STAT1 (signal transducer and activator of transcription 1)
- STAT3 (signal transducer and activator of transcription 3)
- YWHAB (tyrosine 3-monooxygenase/tryptophan 5-monooxygenase activation protein beta)
- YWHAE (tyrosine 3-monooxygenase/tryptophan 5-monooxygenase activation protein epsilon)
- YWHAG (tyrosine 3-monooxygenase/tryptophan 5-monooxygenase activation protein gamma)
- YWHAH (tyrosine 3-monooxygenase/tryptophan 5-monooxygenase activation protein eta)
- YWHAQ (tyrosine 3-monooxygenase/tryptophan 5-monooxygenase activation protein theta)
- YWHAZ (tyrosine 3-monooxygenase/tryptophan 5-monooxygenase activation protein zeta)
